Organism: Candida albicans SC5314
Source: Gene Ontology annotations
Aspect: cellular component
Evidence codes: IBA biological aspect of ancestor; ISS sequence or structural similarity

Genes annotated directly (4):
- CKA1: part of, ISS PMID:15813744; IBA
- CKA2: part of, ISS PMID:15813744; IBA
- CKB1: part of, ISS PMID:12722181; ISS PMID:15813744; IBA
- CKB2: part of, ISS PMID:12722181; ISS PMID:15813744; IBA

GO term: protein kinase CK2 complex
A protein complex that possesses protein serine/threonine kinase activity, and contains two catalytic alpha subunits and two regulatory beta subunits. Protein kinase CK2 complexes are found in nearly every subcellular compartment, and can phosphorylate many protein substrates in addition to casein.
Identifier: GO:0005956
Synonyms: casein kinase II complex
Parent terms: is a intracellular protein-containing complex; is a serine/threonine protein kinase complex
